Organism: Xenopus tropicalis
Source: Alliance of Genome Resources disease annotations
Evidence codes: IEA electronic annotation

Associated genes (1):
- ufm1 (ubiquitin-fold modifier 1): implicated via orthology, IEA based on UFM1 (Hsa)

Disease: hypomyelinating leukodystrophy 14
A hypomyelinating leukodystrophy that is characterized by hypotonia, almost complete lack of motor or cognitive skills, and absent language development and that has material basis in homozygous mutation in the UFM1 gene on chromosome 13q13.
Identifier: DOID:0080296
Synonyms: HLD14; UFM1-RELATED CONDITION
Parent terms: is a autosomal recessive disease; is a hypomyelinating leukodystrophy
